Set: parallel fiber
Species: Homo sapiens
Database: Harmonizome dataset COMPARTMENTS Text-mining Protein Localization Evidence Scores
Description: A parallel fiber results from the bifurcation of a cerebellar granule cell axon in the molecular layer into two diametrically opposed branches, that are oriented parallel to the long axis of the folium. (Gene Ontology, GO_1990032)
Set type: cellular component
Association: protein-cellular component associations from automated text-mining of biomedical literature
Measurement: association by text-mining

Genes (152):
CBLN1, GRM1, GRID2, GLUD2, GRID2IP, SLC1A6, GRM4, CNR1, DSE, CALB1, SLC17A7, SLC1A3, CALB2, ELL, DAGLA, GRIA4, CDC42BPG, CBLN3, CNTN2, GRIA1, SLC17A6, GRIA2, DAGLB, CBLN2, CST11,
PICK1, BDNF, DNER, PVALB, GRM2, ITPR1, PLCB4, KCNC1, EBF2, GRIA3, SLC16A7, CNTN6, NXN, UNC13C, PCP4, MGLL, FOXP4, CACNA1A, MARCHF7, CACNA1G, RICTOR, AEN, TRPC3, NTF3, CADPS,
PPP1R17, FAT2, SLC4A10, CRH, CAPS2, DAB2IP, VPS72, PDE1C, RORA, CADPS2, GUCY2C, SYP, NPR1, ITPR3, AGAP3, PDE10A, RBM10, SLC1A2, GRIN2A, ATXN1, GDF5, RIMS1, SLC16A4, GRM3, LGR4,
SLC16A3, PRELP, PSPH, SCN1B, EFNB1, PLCB3, RELN, ZIC2, GPR4, GRIK1, TRNAU1AP, RANBP3, EIF4G2, GDF7, KIRREL2, ZIC1, KARS1, SLC1A7, UNC13B, GNAQ, GRIP1, PSAT1, TCHH, FAAH, POU3F4,
NTM, GABARAP, NT5E, ATXN3, NTRK2, CSAD, ATP2B3, GAD2, KCNA1, SLC32A1, CALM2, CALM3, CALM1, CCND2, DPYSL5, CACNA1H, DYNLRB1, COL14A1, CRHR1, TMSB10, SCN8A, FMN1, NFIA, TJP1, BSN,
FOXP2, KLK8, GRIN2D, PLA2G4A, GRIN2B, CAMK4, MAP2, EPB41L1, NR2C2, MYO5A, PPFIA3, AFG3L2, ADCY2, SYT3, NCAM1, INA, CRHR2, SYT4, CSPG5, PAX2, NPTXR, GRM5, PPFIA1, MEIS1, SHANK1,
GLUD1, COX5A
